ARL11 (Homo sapiens): relations recorded in curated interaction databases

ARL11 interacts with ADAMTS16 (BioGRID) [PMID 35844135]; CCT2 (BioGRID) [PMID 35844135]; CCT8 (BioGRID) [PMID 35844135]; CDKN1B (BioGRID) [PMID 33961781]; COPE (BioGRID) [PMID 35844135]; DDX19B (BioGRID) [PMID 33961781]; DNMT1 (BioGRID) [PMID 35844135]; EMD (BioGRID) [PMID 35844135]; FAM83B (BioGRID) [PMID 35844135]; GPR107 (BioGRID) [PMID 33961781]; HSD17B10 (BioGRID) [PMID 35844135]; JAK2 (IntAct/BioGRID) [PMID 27229929]; KIRREL1 (BioGRID) [PMID 35844135]; LBR (BioGRID) [PMID 35844135]; LEMD3 (BioGRID) [PMID 35844135]; LLGL1 (BioGRID) [PMID 33961781]; MCAM (BioGRID) [PMID 35844135]; MTMR8 (IntAct/BioGRID) [PMID 28514442, 33961781]; NCAPH (BioGRID) [PMID 35844135]; NCBP2AS2 (BioGRID) [PMID 35844135]; NMT2 (BioGRID) [PMID 33961781]; OCLN (BioGRID) [PMID 35844135]; PCDH7 (BioGRID) [PMID 35844135]; PLD1 (BioGRID) [PMID 35844135]; SCAMP1 (BioGRID) [PMID 35844135].
ARL11 interacts with SEC22B (BioGRID) [PMID 35844135]; SELENBP1 (IntAct/BioGRID) [PMID 28514442]; SENP1 (IntAct/BioGRID) [PMID 28514442, 33961781]; SESTD1 (IntAct/BioGRID) [PMID 28514442, 33961781]; SMARCB1 (IntAct/BioGRID) [PMID 27229929]; SURF6 (BioGRID) [PMID 35844135]; SYTL4 (BioGRID) [PMID 35844135]; TDRD15 (BioGRID) [PMID 35844135]; TMEM263 (BioGRID) [PMID 35844135]; TMPO (BioGRID) [PMID 35844135]; TRIP13 (IntAct/BioGRID/HPRD) [PMID 16189514, 19060904, 31515488]; TSEN2 (BioGRID) [PMID 33961781]; U2AF2 (BioGRID) [PMID 35844135]; UBR5 (BioGRID) [PMID 35844135]; USP34 (BioGRID) [PMID 35844135]; ZBED6 (BioGRID) [PMID 35844135]; ZDHHC5 (BioGRID) [PMID 35844135].